Set: GPR50-AS1
Species: Homo sapiens
Database: Enrichr library lncHUB lncRNA Co-Expression
Set type: genes whose expression correlates most with the named gene across public RNA-seq samples
Resource: https://amp.pharm.mssm.edu/lnchub/

Genes (100):
- AAAS (aladin WD repeat nucleoporin)
- AMHR2 (anti-Mullerian hormone receptor type 2)
- ANKRD52 (ankyrin repeat domain 52)
- ANO2 (anoctamin 2)
- ARHGEF40 (Rho guanine nucleotide exchange factor 40)
- ARID3B (AT-rich interaction domain 3B)
- ASB4 (ankyrin repeat and SOCS box containing 4)
- ASCL5 (achaete-scute family bHLH transcription factor 5)
- BMP4 (bone morphogenetic protein 4)
- C1QL4 (complement C1q like 4)
- CACNA1E (calcium voltage-gated channel subunit alpha1 E)
- CCDC178 (coiled-coil domain containing 178)
- CDAN1 (codanin 1)
- CDC25A (cell division cycle 25A)
- CXorf58 (chromosome X open reading frame 58)
- CYP11A1 (cytochrome P450 family 11 subfamily A member 1)
- CYP17A1 (cytochrome P450 family 17 subfamily A member 1)
- DKK2 (dickkopf Wnt signaling pathway inhibitor 2)
- DNAJC22 (DnaJ heat shock protein family (Hsp40) member C22)
- DOC2B (double C2 domain beta)
- DRD4 (dopamine receptor D4)
- EDA (ectodysplasin A)
- ERVMER34-1 (endogenous retrovirus group MER34 member 1, envelope)
- FADS6 (fatty acid desaturase 6)
- FAHD2B (fumarylacetoacetate hydrolase domain containing 2B)
- FDXR (ferredoxin reductase)
- FGF3 (fibroblast growth factor 3)
- FKBP14 (FKBP prolyl isomerase 14)
- FOXD4L4 (forkhead box D4 like 4)
- FOXD4L5 (forkhead box D4 like 5)
- FRMPD1 (FERM and PDZ domain containing 1)
- FSCN1 (fascin actin-bundling protein 1)
- FSHR (follicle stimulating hormone receptor)
- GABRA3 (gamma-aminobutyric acid type A receptor subunit alpha3)
- GABRE (gamma-aminobutyric acid type A receptor subunit epsilon)
- GARS1 (glycyl-tRNA synthetase 1)
- GDNF (glial cell derived neurotrophic factor)
- GLIPR1 (GLI pathogenesis related 1)
- GOLGA6L7 (golgin A6 family like 7)
- GPR50 (G protein-coupled receptor 50)
- GRAMD1B (GRAM domain containing 1B)
- HMGCR (3-hydroxy-3-methylglutaryl-CoA reductase)
- HMGCS1 (3-hydroxy-3-methylglutaryl-CoA synthase 1)
- IGF2BP1 (insulin like growth factor 2 mRNA binding protein 1)
- IL3 (interleukin 3)
- INHBE (inhibin subunit beta E)
- IQCH (IQ motif containing H)
- ITIH2 (inter-alpha-trypsin inhibitor heavy chain 2)
- ITIH3 (inter-alpha-trypsin inhibitor heavy chain 3)
- KCNH2 (potassium voltage-gated channel subfamily H member 2)
- KCNK3 (potassium two pore domain channel subfamily K member 3)
- KCNN1 (potassium calcium-activated channel subfamily N member 1)
- KRTAP19-5 (keratin associated protein 19-5)
- LARGE2 (LARGE xylosyl- and glucuronyltransferase 2)
- LDLR (low density lipoprotein receptor)
- LIPI (lipase I)
- LONP1 (lon peptidase 1, mitochondrial)
- LRP6 (LDL receptor related protein 6)
- LYZL2 (lysozyme like 2)
- MARS1 (methionyl-tRNA synthetase 1)
- MINAR1 (membrane integral NOTCH2 associated receptor 1)
- MLF2 (myeloid leukemia factor 2)
- MSI1 (musashi RNA binding protein 1)
- NAV3 (neuron navigator 3)
- NPTX1 (neuronal pentraxin 1)
- NPW (neuropeptide W)
- NR5A1 (nuclear receptor subfamily 5 group A member 1)
- NSDHL (NAD(P) dependent 3-beta-hydroxysteroid dehydrogenase NSDHL)
- NTN3 (netrin 3)
- OTOP1 (otopetrin 1)
- PDE2A (phosphodiesterase 2A)
- PGLYRP2 (peptidoglycan recognition protein 2)
- PLEKHA8 (pleckstrin homology domain containing A8)
- PSMD2 (proteasome 26S subunit ubiquitin receptor, non-ATPase 2)
- PXT1 (peroxisomal testis enriched protein 1)
- RASL11B (RAS like family 11 member B)
- RBP1 (retinol binding protein 1)
- REC8 (REC8 meiotic cohesin complex component)
- SCARB1 (scavenger receptor class B member 1)
- SCN5A (sodium voltage-gated channel alpha subunit 5)
- SEC14L4 (SEC14 like lipid binding 4)
- SEL1L2 (SEL1L2 adaptor subunit of SYVN1 ubiquitin ligase)
- SEMA6B (semaphorin 6B)
- SEZ6 (seizure related 6 homolog)
- SHBG (sex hormone binding globulin)
- SLC22A9 (solute carrier family 22 member 9)
- SLC30A3 (solute carrier family 30 member 3)
- SPINDOC (spindlin interactor and repressor of chromatin binding)
- SSTR5 (somatostatin receptor 5)
- STARD4 (StAR related lipid transfer domain containing 4)
- TBC1D25 (TBC1 domain family member 25)
- TIMELESS (timeless circadian regulator)
- TMEM132A (transmembrane protein 132A)
- TUBB3 (tubulin beta 3 class III)
- ULBP3 (UL16 binding protein 3)
- VMA21 (vacuolar ATPase assembly factor VMA21)
- WIPF3 (WAS/WASL interacting protein family member 3)
- XXYLT1 (xyloside xylosyltransferase 1)
- ZNF275 (zinc finger protein 275)
- ZNF385A (zinc finger protein 385A)
